Organism: Homo sapiens
Source: Rat Genome Database disease ontology annotations
Evidence codes: IAGP association of genotype and phenotype

Genes annotated directly (9):
- EHMT1 (euchromatic histone lysine methyltransferase 1): IAGP from ClinVar PMID:25741868
- EP300 (EP300 lysine acetyltransferase): IAGP from ClinVar PMID:25741868
- GABRB2 (gamma-aminobutyric acid type A receptor subunit beta2): IAGP from ClinVar PMID:25741868
- MAST3 (microtubule associated serine/threonine kinase 3): IAGP from ClinVar PMID:25741868
- MED13 (mediator complex subunit 13): IAGP from ClinVar PMID:25741868
- MKS1 (MKS transition zone complex subunit 1): IAGP from ClinVar PMID:16415886
- SF1 (splicing factor 1): IAGP from ClinVar PMID:25741868
- TRIO (trio Rho guanine nucleotide exchange factor): IAGP from ClinVar; IAGP from ClinVar PMID:25741868
- ZMYND11 (zinc finger MYND-type containing 11): IAGP from ClinVar PMID:25217958

Genes annotated directly: IAGP from ClinVar (4):
HECW2 PUF60 KMT2C AFF2

Further genes annotated to more specific terms (9):
DSCAM, MYT1L, DRD4, CLTC, KAT6B, PHIP, CUL4B, CHD2, ADNP

Disease: Enuresis
Involuntary discharge of URINE after expected age of completed development of urinary control. This can happen during the daytime (DIURNAL ENURESIS) while one is awake or during sleep (NOCTURNAL ENURESIS). Enuresis can be in children or in adults (as persistent primary enuresis and secondary adult-onset enuresis).
Identifier: DOID:9008268
Parent terms: is a Elimination Disorders; is a Urination Disorders
Child terms with annotated genes: Nocturnal Enuresis (10)
